Gene list: ttp
Species: Homo sapiens
Database: Harmonizome dataset GeneRIF Biological Term Annotations
Set type: biological term
Association: gene-biological term associations from literature-supported statements describing functions of genes
Measurement: association by literature curation

Genes (63):
- PRR13 (proline rich 13)
- RNASEL (ribonuclease L)
- SH3BP4 (SH3 domain binding protein 4)
- PRR5L (proline rich 5 like)
- DUSP1 (dual specificity phosphatase 1)
- EGR1 (early growth response 1)
- MAPK1 (mitogen-activated protein kinase 1)
- EGF (epidermal growth factor)
- BRAF (B-Raf proto-oncogene, serine/threonine kinase)
- THBS1 (thrombospondin 1)
- ERCC5 (ERCC excision repair 5, endonuclease)
- XPA (XPA, DNA damage recognition and repair factor)
- MYC (MYC proto-oncogene, bHLH transcription factor)
- LIN28A (lin-28 RNA binding posttranscriptional regulator A)
- CXCL8 (C-X-C motif chemokine ligand 8)
- CNOT8 (CCR4-NOT transcription complex subunit 8)
- VWF (von Willebrand factor)
- ELK1 (ETS transcription factor ELK1)
- ZFP36L2 (ZFP36 like 2 zinc finger CCCH-type)
- MIR346 (microRNA 346)
- ZFP36 (ZFP36 zinc finger CCCH-type)
- E2F1 (E2F transcription factor 1)
- HNRNPD (heterogeneous nuclear ribonucleoprotein D)
- ZFP36L1 (ZFP36 like 1 zinc finger CCCH-type)
- HIF1A (hypoxia inducible factor 1 subunit alpha)
- RELA (RELA proto-oncogene, NF-kB subunit)
- EGFR (epidermal growth factor receptor)
- CFLAR (CASP8 and FADD like apoptosis regulator)
- KRAS (KRas proto-oncogene, GTPase)
- CCR4 (C-C motif chemokine receptor 4)
- CSNK2B (casein kinase 2 beta)
- PTEN (phosphatase and tensin homolog)
- VEGFA (vascular endothelial growth factor A)
- SIGMAR1 (sigma receptor chaperone 1)
- UBE3A (ubiquitin protein ligase E3A)
- PIM1 (Pim-1 proto-oncogene, serine/threonine kinase)
- ADAMTS13 (ADAM metallopeptidase with thrombospondin type 1 motif 13)
- CXCR4 (C-X-C motif chemokine receptor 4)
- CNOT1 (CCR4-NOT transcription complex subunit 1)
- TTPA (alpha tocopherol transfer protein)
- TNF (tumor necrosis factor)
- LTA (lymphotoxin alpha)
- ESR1 (estrogen receptor 1)
- DDX6 (DEAD-box helicase 6)
- TNFSF10 (TNF superfamily member 10)
- IFNG (interferon gamma)
- CCL3 (C-C motif chemokine ligand 3)
- MTHFR (methylenetetrahydrofolate reductase)
- APOA1 (apolipoprotein A1)
- TGFB1 (transforming growth factor beta 1)
- ELAVL1 (ELAV like RNA binding protein 1)
- BRF1 (BRF1 general transcription factor IIIB subunit)
- PABPC1 (poly(A) binding protein cytoplasmic 1)
- NUP214 (nucleoporin 214)
- IL23A (interleukin 23 subunit alpha)
- RRM1 (ribonucleotide reductase catalytic subunit M1)
- PTHLH (parathyroid hormone like hormone)
- AHRR (aryl hydrocarbon receptor repressor)
- WAS (WASP actin nucleation promoting factor)
- MAPK3 (mitogen-activated protein kinase 3)
- BIRC3 (baculoviral IAP repeat containing 3)
- MAPKAPK2 (MAPK activated protein kinase 2)
- RIPK1 (receptor interacting serine/threonine kinase 1)
